# PMC10345067-11523 2023 974 MOESM1 ESM.pdf-1-ERBB3 ERBB3

Organism: Homo sapiens
Source: Enrichr library Rummagene kinases
Set type: gene sets mined from supplementary tables of open-access papers
Resource: https://rummagene.com/

Genes (24):
- ERBB4 (erb-b2 receptor tyrosine kinase 4)
- ERCC4 (ERCC excision repair 4, endonuclease catalytic subunit)
- ERG (ETS transcription factor ERG)
- ERRFI1 (ERBB receptor feedback inhibitor 1)
- ESR1 (estrogen receptor 1)
- EZH2 (enhancer of zeste 2 polycomb repressive complex 2 subunit)
- FANCA (FA complementation group A)
- FANCC (FA complementation group C)
- FANCG (FA complementation group G)
- FANCL (FA complementation group L)
- FAS (Fas cell surface death receptor)
- FBXW7 (F-box and WD repeat domain containing 7)
- FGF10 (fibroblast growth factor 10)
- FGF12 (fibroblast growth factor 12)
- FGF14 (fibroblast growth factor 14)
- FGF19 (fibroblast growth factor 19)
- FGF23 (fibroblast growth factor 23)
- FGF3 (fibroblast growth factor 3)
- FGF4 (fibroblast growth factor 4)
- FGF6 (fibroblast growth factor 6)
- FGFR1 (fibroblast growth factor receptor 1)
- FGFR2 (fibroblast growth factor receptor 2)
- FGFR3 (fibroblast growth factor receptor 3)
- TENT5C (terminal nucleotidyltransferase 5C)

Study: PMC10345067
